Organism: Rattus norvegicus
Source: Rat Genome Database disease ontology annotations
Evidence codes: ISO sequence orthology; ISS sequence or structural similarity

Genes annotated directly (27):
- Cyp2a1 (cytochrome P450, family 2, subfamily a, polypeptide 1): ISO from ClinVar PMID:28492532
- Dipk1a (divergent protein kinase domain 1A): ISO from ClinVar PMID:28492532
- Dyrk1b (dual specificity tyrosine phosphorylation regulated kinase 1B): ISO from ClinVar PMID:28492532
- Flvcr1 (FLVCR choline and heme transporter 1): ISS from MouseDO
- Gata1 (GATA binding protein 1): ISO from ClinVar PMID:11566888
- Gh1 (growth hormone 1): treatment, ISO PMID:25492299
- Klf1 (KLF transcription factor 1): ISO PMID:22965552
- Mia (MIA SH3 domain containing): ISO from ClinVar PMID:28492532
- Plekhg2 (pleckstrin homology and RhoGEF domain containing G2): ISO from ClinVar PMID:28492532
- Rabac1 (Rab acceptor 1): ISO from ClinVar PMID:28492532
- Rpl11 (ribosomal protein L11): ISO from ClinVar PMID:16199547
- Rpl19 (ribosomal protein L19): ISO from ClinVar PMID:28492532
- Rpl26 (ribosomal protein L26): ISO from ClinVar PMID:17576681
- Rpl31 (ribosomal protein L31): ISO from ClinVar PMID:25042156
- Rpl4 (ribosomal protein L4): ISO from ClinVar
- Rpl5 (ribosomal protein L5): ISO from ClinVar PMID:17576681
- Rpl9 (ribosomal protein L9): ISO from ClinVar PMID:17576681
- Rps10 (ribosomal protein S10): ISO from ClinVar PMID:20159986
- Rps17 (ribosomal protein S17): ISO from CTD PMID:17647292; ISO from ClinVar PMID:25741868
- Rps19 (ribosomal protein S19): ISO from CTD; ISO from ClinVar PMID:10590074
- Rps20 (ribosomal protein S20): ISO from ClinVar PMID:25741868
- Rps24 (ribosomal protein S24): ISO from ClinVar PMID:17186470
- Rps26 (ribosomal protein S26): ISO from ClinVar PMID:16199547
- Rps28 (ribosomal protein S28): ISO from ClinVar
- Rps7 (ribosomal protein S7): ISO from ClinVar PMID:26136524
- Rpsa (ribosomal protein SA): ISS from MouseDO
- Znf780b (zinc finger protein 780B): ISO from ClinVar PMID:28492532

Further genes annotated to more specific terms (13):
- Rps27 (ribosomal protein S27)
- Ikzf1 (IKAROS family zinc finger 1)
- Heatr3 (HEAT repeat containing 3)
- Rpl15 (ribosomal protein L15)
- Rps29 (ribosomal protein S29)
- Rpl18 (ribosomal protein L18)
- Epo (erythropoietin)
- Rps15a (ribosomal protein S15a)
- Phldb1 (pleckstrin homology-like domain, family B, member 1)
- Rpl35a (ribosomal protein L35A)
- Rpl27 (ribosomal protein L27)
- Rpl35 (ribosomal protein L35)
- Tsr2 (TSR2, ribosome maturation factor)

Disease: Diamond-Blackfan anemia
A pure red-cell aplasia that is characterized by anemia (low red blood cell counts) with decreased erythroid progenitors in the bone marrow and has material basis insufficient levels of red blood cells due to bone marrow dysfunction.
Identifier: DOID:1339
Synonyms: Aase syndrome; BDS; Blackfan Diamond disease; Blackfan Diamond syndrome; chronic congenital agenerative anemia; chronic congenital aregenerative anemia
Parent terms: is a pure red-cell aplasia
Child terms with annotated genes: Diamond-Blackfan anemia 21 (1); Diamond-Blackfan anemia 7 (1); Diamond-Blackfan anemia 6 (1); Diamond-Blackfan anemia 17 (1); Diamond-Blackfan anemia 8 (1); Diamond-Blackfan anemia 12 (1); Diamond-Blackfan anemia 5 (1); Diamond-Blackfan anemia 9 (2); Diamond-Blackfan anemia 19 (1); Diamond-Blackfan anemia 3 (1); Diamond-Blackfan anemia 10 (1); Diamond-Blackfan anemia 13 (1); Diamond-Blackfan anemia 4 (1); Diamond-Blackfan anemia 20 (1); Diamond-Blackfan anemia 11 (1); Diamond-Blackfan anemia 16 (1); Diamond-Blackfan anemia 15 with mandibulofacial dysostosis (1); Diamond-Blackfan anemia 1 (1); Diamond-Blackfan anemia 18 (1); Diamond-Blackfan anemia 14 with mandibulofacial dysostosis (1); Diamond-Blackfan Anemia-Like (2)
